# Uterine Cervical Neoplasms

Organism: Homo sapiens
Source: miEAA, MNDR precursor

microRNAs (428):
hsa-let-7a-1, hsa-let-7a-2, hsa-let-7a-3, hsa-let-7f-1, hsa-let-7f-2, hsa-mir-1-1, hsa-mir-1-2, hsa-mir-101-1, hsa-mir-101-2, hsa-mir-103a-1, hsa-mir-103a-2, hsa-mir-103b-1, hsa-mir-103b-2, hsa-mir-105-1, hsa-mir-105-2, hsa-mir-106a, hsa-mir-106b, hsa-mir-107, hsa-mir-10b, hsa-mir-1179, hsa-mir-1180, hsa-mir-1181, hsa-mir-1183, hsa-mir-1184-1, hsa-mir-1202,
hsa-mir-1207, hsa-mir-122, hsa-mir-1224, hsa-mir-1227, hsa-mir-1228, hsa-mir-1229, hsa-mir-1231, hsa-mir-1233-1, hsa-mir-1233-2, hsa-mir-1234, hsa-mir-1236, hsa-mir-124-1, hsa-mir-124-2, hsa-mir-124-3, hsa-mir-1245a, hsa-mir-1245b, hsa-mir-1247, hsa-mir-1249, hsa-mir-1256, hsa-mir-1258, hsa-mir-1260a, hsa-mir-1266, hsa-mir-1271, hsa-mir-1273c, hsa-mir-1275,
hsa-mir-128-1, hsa-mir-128-2, hsa-mir-1285-1, hsa-mir-1285-2, hsa-mir-1286, hsa-mir-1287, hsa-mir-129-2, hsa-mir-1290, hsa-mir-1293, hsa-mir-1296, hsa-mir-1297, hsa-mir-1299, hsa-mir-1301, hsa-mir-1302-1, hsa-mir-1302-2, hsa-mir-1302-3, hsa-mir-1302-4, hsa-mir-1302-5, hsa-mir-1302-6, hsa-mir-1302-7, hsa-mir-1302-8, hsa-mir-1303, hsa-mir-1305, hsa-mir-1322, hsa-mir-1323,
hsa-mir-133a-2, hsa-mir-135a-2, hsa-mir-136, hsa-mir-138-1, hsa-mir-138-2, hsa-mir-141, hsa-mir-144, hsa-mir-1469, hsa-mir-146b, hsa-mir-1471, hsa-mir-147a, hsa-mir-147b, hsa-mir-148a, hsa-mir-148b, hsa-mir-151a, hsa-mir-151b, hsa-mir-152, hsa-mir-153-1, hsa-mir-153-2, hsa-mir-154, hsa-mir-181b-2, hsa-mir-181d, hsa-mir-1827, hsa-mir-188, hsa-mir-18a,
hsa-mir-18b, hsa-mir-1909, hsa-mir-190a, hsa-mir-190b, hsa-mir-191, hsa-mir-1915, hsa-mir-192, hsa-mir-193a, hsa-mir-194-2, hsa-mir-196b, hsa-mir-197, hsa-mir-1972-1, hsa-mir-198, hsa-mir-199a-2, hsa-mir-200b, hsa-mir-200c, hsa-mir-202, hsa-mir-203a, hsa-mir-204, hsa-mir-208a, hsa-mir-208b, hsa-mir-210, hsa-mir-211, hsa-mir-2110, hsa-mir-212,
hsa-mir-216a, hsa-mir-216b, hsa-mir-217, hsa-mir-222, hsa-mir-2355, hsa-mir-23a, hsa-mir-24-1, hsa-mir-24-2, hsa-mir-26a-2, hsa-mir-296, hsa-mir-297, hsa-mir-298, hsa-mir-299, hsa-mir-29b-2, hsa-mir-29c, hsa-mir-300, hsa-mir-301b, hsa-mir-302b, hsa-mir-302c, hsa-mir-302d, hsa-mir-302e, hsa-mir-302f, hsa-mir-30c-1, hsa-mir-30c-2, hsa-mir-3130-1,
hsa-mir-3130-2, hsa-mir-3148, hsa-mir-3151, hsa-mir-3163, hsa-mir-3179-1, hsa-mir-3179-2, hsa-mir-3179-3, hsa-mir-3186, hsa-mir-3196, hsa-mir-32, hsa-mir-320a, hsa-mir-320b-1, hsa-mir-320b-2, hsa-mir-320c-1, hsa-mir-320c-2, hsa-mir-320d-1, hsa-mir-320d-2, hsa-mir-320e, hsa-mir-323a, hsa-mir-323b, hsa-mir-324, hsa-mir-325, hsa-mir-329-1, hsa-mir-329-2, hsa-mir-330,
hsa-mir-331, hsa-mir-337, hsa-mir-339, hsa-mir-33b, hsa-mir-346, hsa-mir-361, hsa-mir-362, hsa-mir-363, hsa-mir-365a, hsa-mir-365b, hsa-mir-369, hsa-mir-370, hsa-mir-371a, hsa-mir-373, hsa-mir-374b, hsa-mir-376a-1, hsa-mir-376a-2, hsa-mir-376b, hsa-mir-377, hsa-mir-378a, hsa-mir-378b, hsa-mir-378c, hsa-mir-378d-1, hsa-mir-378d-2, hsa-mir-378e,
hsa-mir-378f, hsa-mir-378g, hsa-mir-378h, hsa-mir-378i, hsa-mir-379, hsa-mir-381, hsa-mir-382, hsa-mir-383, hsa-mir-384, hsa-mir-3940, hsa-mir-409, hsa-mir-410, hsa-mir-411, hsa-mir-421, hsa-mir-422a, hsa-mir-423, hsa-mir-425, hsa-mir-4257, hsa-mir-429, hsa-mir-4306, hsa-mir-431, hsa-mir-432, hsa-mir-433, hsa-mir-448, hsa-mir-449a,
hsa-mir-449b, hsa-mir-449c, hsa-mir-450a-1, hsa-mir-450a-2, hsa-mir-450b, hsa-mir-451a, hsa-mir-451b, hsa-mir-452, hsa-mir-454, hsa-mir-455, hsa-mir-483, hsa-mir-484, hsa-mir-485, hsa-mir-486-1, hsa-mir-487a, hsa-mir-487b, hsa-mir-488, hsa-mir-489, hsa-mir-490, hsa-mir-491, hsa-mir-492, hsa-mir-493, hsa-mir-495, hsa-mir-498, hsa-mir-499a,
hsa-mir-499b, hsa-mir-500a, hsa-mir-500b, hsa-mir-501, hsa-mir-502, hsa-mir-503, hsa-mir-504, hsa-mir-505, hsa-mir-507, hsa-mir-508, hsa-mir-509-1, hsa-mir-509-2, hsa-mir-509-3, hsa-mir-510, hsa-mir-513a-1, hsa-mir-513a-2, hsa-mir-513b, hsa-mir-513c, hsa-mir-514a-1, hsa-mir-514a-2, hsa-mir-514a-3, hsa-mir-515-1, hsa-mir-515-2, hsa-mir-516a-1, hsa-mir-516a-2,
hsa-mir-516b-1, hsa-mir-516b-2, hsa-mir-517a, hsa-mir-517c, hsa-mir-518b, hsa-mir-518c, hsa-mir-518e, hsa-mir-518f, hsa-mir-519a-1, hsa-mir-519a-2, hsa-mir-519b, hsa-mir-519c, hsa-mir-519d, hsa-mir-519e, hsa-mir-520a, hsa-mir-520b, hsa-mir-520c, hsa-mir-520d, hsa-mir-520e, hsa-mir-520f, hsa-mir-520g, hsa-mir-520h, hsa-mir-521-1, hsa-mir-521-2, hsa-mir-522,
hsa-mir-523, hsa-mir-524, hsa-mir-525, hsa-mir-526a-1, hsa-mir-526a-2, hsa-mir-526b, hsa-mir-527, hsa-mir-532, hsa-mir-539, hsa-mir-542, hsa-mir-544a, hsa-mir-544b, hsa-mir-545, hsa-mir-548a-1, hsa-mir-548a-2, hsa-mir-548a-3, hsa-mir-548b, hsa-mir-548c, hsa-mir-548d-1, hsa-mir-548d-2, hsa-mir-550a-1, hsa-mir-550a-2, hsa-mir-550a-3, hsa-mir-550b-1, hsa-mir-550b-2,
hsa-mir-551a, hsa-mir-552, hsa-mir-557, hsa-mir-561, hsa-mir-564, hsa-mir-567, hsa-mir-569, hsa-mir-570, hsa-mir-571, hsa-mir-572, hsa-mir-574, hsa-mir-575, hsa-mir-577, hsa-mir-582, hsa-mir-583, hsa-mir-584, hsa-mir-589, hsa-mir-590, hsa-mir-591, hsa-mir-592, hsa-mir-593, hsa-mir-595, hsa-mir-596, hsa-mir-598, hsa-mir-599,
hsa-mir-600, hsa-mir-601, hsa-mir-602, hsa-mir-603, hsa-mir-605, hsa-mir-608, hsa-mir-610, hsa-mir-611, hsa-mir-612, hsa-mir-614, hsa-mir-615, hsa-mir-616, hsa-mir-617, hsa-mir-619, hsa-mir-621, hsa-mir-622, hsa-mir-624, hsa-mir-625, hsa-mir-627, hsa-mir-628, hsa-mir-629, hsa-mir-630, hsa-mir-632, hsa-mir-633, hsa-mir-635,
hsa-mir-636, hsa-mir-637, hsa-mir-638, hsa-mir-640, hsa-mir-641, hsa-mir-642a, hsa-mir-642b, hsa-mir-646, hsa-mir-647, hsa-mir-648, hsa-mir-650, hsa-mir-652, hsa-mir-654, hsa-mir-655, hsa-mir-657, hsa-mir-658, hsa-mir-659, hsa-mir-660, hsa-mir-661, hsa-mir-662, hsa-mir-663a, hsa-mir-663b, hsa-mir-664a, hsa-mir-668, hsa-mir-671,
hsa-mir-675, hsa-mir-708, hsa-mir-711, hsa-mir-718, hsa-mir-744, hsa-mir-758, hsa-mir-760, hsa-mir-765, hsa-mir-766, hsa-mir-767, hsa-mir-769, hsa-mir-873, hsa-mir-874, hsa-mir-885, hsa-mir-922, hsa-mir-92a-1, hsa-mir-92a-2, hsa-mir-92b, hsa-mir-93, hsa-mir-933, hsa-mir-935, hsa-mir-938, hsa-mir-941-1, hsa-mir-941-3, hsa-mir-941-4,
hsa-mir-942, hsa-mir-95, hsa-mir-96
